Conus purpurascens: curated Gene Ontology annotations
Source: UniProt-GOA
Evidence codes: EXP inferred from experiment; IDA direct assay; ISS sequence or structural similarity; TAS traceable author statement

negative regulation of signaling receptor activity (biological process, GO:2000272)
- C0HLM2 (Alpha-conotoxin PIC): involved in, IDA PMID:28917942
- P69658 (Alpha-conotoxin PIA): involved in, IDA PMID:28917942

venom-mediated disruption of extracellular matrix in another organism (biological process, GO:0044523)
- C0HKM3 (Hyaluronidase conohyal-P1): involved in, TAS PMID:28479398

extracellular region (cellular component, GO:0005576)
- P55963 (Alpha-conotoxin PIVA): located in, EXP PMID:7673220
- P56529 (Psi-conotoxin PIIIE): located in, EXP PMID:9236004
- P0C2C6 (Conotoxin PIVF): located in, EXP PMID:17118419
- P86500 (Conotoxin p21a): located in, EXP PMID:20564010
- P56633 (Kappa-conotoxin PVIIA): located in, EXP PMID:9417043
- A0A5C1ZXT8 (Conodipine-P2): located in, EXP PMID:30765458
- P58925 (Mu-conotoxin PIIIA): located in, ISS
- P0C2C5 (Conotoxin PIVE): located in, EXP PMID:17118419
- C0HLM2: located in, EXP PMID:28917942
- P58913 (Delta-conotoxin PVIA): located in, EXP PMID:7711013
- P58785 (Leu-contryphan-P): located in, EXP PMID:10461743
- P60245 (Psi-conotoxin PIIIF): located in, EXP PMID:12767216
- Q9U6Z6 (Conotoxin p5a): located in, EXP PMID:10521453
- A0A5C2A2T2 (Conodipine-P1): located in, EXP PMID:30765458
- A0A5C1ZW08 (Conodipine-P3): located in, EXP PMID:30765458
- P58784 (Contryphan-P): located in, EXP PMID:28152596
- P69658: located in, EXP PMID:28917942
- C0HKM3: located in, IDA PMID:28479398

A2-type glycerophospholipase activity (molecular function, GO:0004623)
- A0A5C1ZXT8: enables, ISS
- A0A5C2A2T2: enables, EXP PMID:30765458
- A0A5C1ZW08: enables, ISS

acetylcholine receptor inhibitor activity (molecular function, GO:0030550)
- C0HLM2: enables, IDA PMID:28917942
- P69658: enables, IDA PMID:28917942

hyalurononglucosaminidase activity (molecular function, GO:0004415)
- C0HKM3: enables, IDA PMID:28479398

toxin activity (molecular function, GO:0090729)
- C0HLM2: enables, IDA PMID:28917942
- P69658: enables, IDA PMID:28917942
